Organism: Sus scrofa
Source: Gene Ontology annotations
Aspect: biological process
Evidence codes: IBA biological aspect of ancestor; IDA direct assay; IEA electronic annotation; ISS sequence or structural similarity

Genes annotated directly (5):
- DDOST (dolichyl-diphosphooligosaccharide--protein glycosyltransferase non-catalytic subunit): involved in, IEA; IBA
- ST3GAL1 (ST3 beta-galactoside alpha-2,3-sialyltransferase 1): involved in, IDA PMID:19820709
- STT3B (STT3 oligosaccharyltransferase complex catalytic subunit B): involved in, ISS; IBA; IEA
- FUT8 (fucosyltransferase 8): involved in, IBA; IEA; ISS
- MGAT2 (alpha-1,6-mannosyl-glycoprotein 2-beta-N-acetylglucosaminyltransferase): involved in, IBA; IEA; ISS

Genes annotated directly: involved in, IEA (18):
ALG8, PGM3, A0A287AK90, TMEM258, DERL3, ALG11, TUSC3, FUT9, B4GALT7, OST4, A0A8W4F7H8, DPAGT1, UBE2J1, ALG3, RFT1, A0A5G2R6L0, GORAB, ALG5

Genes annotated directly: involved in, IBA; IEA (11):
ALG12, DAD1, DOLPP1, MAGT1, MGAT5, MOGS, OSTC, RPN1, RPN2, ST6GAL1, STT3A

Genes annotated directly: involved in, IBA (14):
- MGAT4C (MGAT4 family member C)
- MGAT4A (alpha-1,3-mannosyl-glycoprotein 4-beta-N-acetylglucosaminyltransferase A)
- KRTCAP2 (keratinocyte associated protein 2)
- I3LC68
- ALG9 (ALG9 alpha-1,2-mannosyltransferase)
- A0A287AHT6
- MGAT4D (MGAT4 family member D)
- MGAT5B (alpha-1,6-mannosylglycoprotein 6-beta-N-acetylglucosaminyltransferase B)
- A0A4X1VS71
- ENTPD6 (ectonucleoside triphosphate diphosphohydrolase 6)
- GNPTAB (N-acetylglucosamine-1-phosphate transferase subunits alpha and beta)
- MGAT4B (alpha-1,3-mannosyl-glycoprotein 4-beta-N-acetylglucosaminyltransferase B)
- ALG10 (ALG10 alpha-1,2-glucosyltransferase)
- PMM1 (phosphomannomutase 1)

Further genes annotated to more specific terms (23):
MAN1C1 DHDDS ALG2 DPM2 MAN2A2 GANC ST8SIA6 GANAB ST8SIA4 PRKCSH LOC100525350 ALG14 DPM1 POFUT3 ALG6 MPDU1 POFUT4 ST8SIA3 ST8SIA5 NUS1 ENGASE ALG13 DPM3

GO term: protein N-linked glycosylation
A protein glycosylation process in which a carbohydrate or carbohydrate derivative unit is added to a protein via the N4 atom of an asparagine residue.
Identifier: GO:0006487
Synonyms: protein amino acid N-linked glycosylation
Parent terms: is a glycoprotein biosynthetic process
Child terms with annotated genes: dolichol-linked oligosaccharide biosynthetic process (18); N-glycan processing (14); protein post-translational transfer of dolichol-linked oligosaccharide (1); protein co-translational transfer of dolichol-linked oligosaccharide (2)
